Organism: Homo sapiens
Source: Probes & Drugs

Targets (27):
- PRKAB2 (protein kinase AMP-activated non-catalytic subunit beta 2): biochemical pActivity 4.71
- FLT4 (fms related receptor tyrosine kinase 4): biochemical pActivity 5.29
- PAK2 (p21 (RAC1) activated kinase 2): biochemical pActivity 4.0
- IGF1R (insulin like growth factor 1 receptor): biochemical pActivity 4.0
- AURKA (aurora kinase A): biochemical pActivity 5.38
- CSNK1A1 (casein kinase 1 alpha 1): biochemical pActivity 4.1
- PRKACA (protein kinase cAMP-activated catalytic subunit alpha): biochemical pActivity 4.0
- CDK1 (cyclin dependent kinase 1): biochemical pActivity 4.43
- PRKAG3 (protein kinase AMP-activated non-catalytic subunit gamma 3): biochemical pActivity 4.71
- PRKAB1 (protein kinase AMP-activated non-catalytic subunit beta 1): biochemical pActivity 4.71
- AURKB (aurora kinase B): biochemical pActivity 5.82
- GSK3B (glycogen synthase kinase 3 beta): biochemical pActivity 5.58
- PRKAG1 (protein kinase AMP-activated non-catalytic subunit gamma 1): biochemical pActivity 4.71
- PDGFRA (platelet derived growth factor receptor alpha): biochemical pActivity 5.39
- PRKAG2 (protein kinase AMP-activated non-catalytic subunit gamma 2): biochemical pActivity 4.71
- PRKAA1 (protein kinase AMP-activated catalytic subunit alpha 1): biochemical pActivity 4.71
- MAPK1 (mitogen-activated protein kinase 1): biochemical pActivity 4.0
- CCNB1 (cyclin B1): biochemical pActivity 4.43
- PRKAA2 (protein kinase AMP-activated catalytic subunit alpha 2): biochemical pActivity 4.71
- AURKC (aurora kinase C): biochemical pActivity 5.32
- EGFR (epidermal growth factor receptor): biochemical pActivity 4.0
- KDR (kinase insert domain receptor): biochemical pActivity 5.22
- PRKCA (protein kinase C alpha): biochemical pActivity 4.57
- PLK1 (polo like kinase 1): biochemical pActivity 4.0
- AKT1 (AKT serine/threonine kinase 1): biochemical pActivity 4.41
- FLT1 (fms related receptor tyrosine kinase 1): biochemical pActivity 5.43
- NEK1 (NIMA related kinase 1): biochemical pActivity 4.94

Compound: SKI V
